Organism: Canis lupus familiaris
Source: Gene Ontology annotations
Aspect: biological process
Evidence codes: IEA electronic annotation

Genes annotated directly: involved in, IEA (5):
- CHRM5 (cholinergic receptor muscarinic 5)
- GHRL (ghrelin and obestatin prepropeptide)
- HRH2 (histamine receptor H2)
- KCNQ1 (potassium voltage-gated channel subfamily Q member 1)
- SLC26A7 (solute carrier family 26 member 7)

GO term: gastric acid secretion
The regulated release of gastric acid (hydrochloric acid) by parietal or oxyntic cells during digestion.
Identifier: GO:0001696
Parent terms: is a digestive system process; is a acid secretion
Child terms with annotated genes: gastrin-induced gastric acid secretion (1)
